GO term: calcium-dependent phospholipid binding
Species: Sus scrofa
Database: Gene Ontology annotations
Description: Binding to a phospholipid, a class of lipids containing phosphoric acid as a mono- or diester, in the presence of calcium.
Identifier: GO:0005544
Parent terms: is a phospholipid binding
Aspect: molecular function
Evidence codes: IBA biological aspect of ancestor; IDA direct assay; IEA electronic annotation

Genes annotated directly (3):
- ANXA1 (annexin A1): enables, IDA PMID:8885232; IEA; IBA
- SYT1 (synaptotagmin 1): enables, IBA; IEA
- SYT5 (synaptotagmin 5): enables, IBA; IEA

Genes annotated directly: enables, IBA (16):
ESYT2, PLA2G4E, ESYT3, SYT9, ESYT1, SYT12, SYT10, SYT8, SYT13, PLA2G4F, SYT2, PLA2G4D, PLA2G4B, SYT4, LOC100625711, SYT3

Genes annotated directly: enables, IEA; IBA (15):
ANXA10, ANXA13, ANXA2, ANXA4, ANXA5, ANXA8, ANXA9, CPNE1, CPNE2, CPNE3, CPNE4, CPNE5, CPNE6, CPNE8, CPNE9

Genes annotated directly: enables, IEA (10):
- ANXA7 (annexin A7)
- C2CD5 (C2 calcium dependent domain containing 5)
- ANXA11 (annexin A11)
- A0A287B9Q7
- ANXA6 (annexin A6)
- SYTL3 (synaptotagmin like 3)
- SYT7 (synaptotagmin 7)
- FER1L6 (fer-1 like family member 6)
- DYSF (dysferlin)
- A0A287ASP1
